Organism: Mus musculus
Source: Alliance of Genome Resources disease annotations
Evidence codes: IEA electronic annotation

Associated genes (1):
- Atxn10 (ataxin 10): implicated via orthology, IEA based on ATXN10 (Hsa)

Disease: spinocerebellar ataxia 10
An autosomal dominant cerebellar ataxia that is characterized by gait ataxia, upper-limb ataxia, dysarthria and dysphagia, has material basis in mutation in the ATXN10 gene.
Identifier: DOID:0050960
Synonyms: ATXN10-RELATED DISORDER; SCA10; spinocerebellar ataxia type 10
Parent terms: is a autosomal dominant cerebellar ataxia
